Transcription factor: Runx1 (runt related transcription factor 1) (part 4 of 9)
Species: Mus musculus
Database: UniBind robust binding sites
Method: ChIP-seq peaks with a well-placed motif match, within 1000 bases of a transcription start site; from most of the collection's experiments

Genes with a site, most supported first, continued:
Gm11475, Pfdn4, Gm16796, Rps21, Mir3091, Zc2hc1a, Mrps28, Fabp5, Zfand1, Armc1, Gm43672, Gm37199, Mgarp, Setd7, Mgst2, Tm4sf1, Siah2, 4930593A02Rik, Med12l, Gm43570, Gpr171, Plch1, ENSMUSG00000048916, Schip1, Serpini1,
Golim4, Rapgef2, 6430573P05Rik, Ppid, Etfdh, 4930579G24Rik, Ctso, Trim2, ENSMUSG00000074513, Lrba, Cd1d1, Slc25a44, Sema4a, ENSMUSG00000078684, Rusc1, Mtx1, Efna4, ENSMUSG00000097004, Adar, Chrnb2, Mir190b, Slc27a3, Lingo4, Cgn, Setdb1,
Adamtsl4, Otud7b, H2ac21, Gm42679, Dclre1b, Ap4b1, Gm43064, Cyb561d1, Psma5, ENSMUSG00000085102, Gpsm2, Slc25a24, Gm19391, Dph5, A930005H10Rik, Gm42928, Ap1ar, Gm43653, Casp6, Adh5, Rap1gds1, Pdlim5, Miga1, Rab2a, ENSMUSG00000085558,
Cfap418, Ints8, Nkain3, Bach2, Ankrd6, Ube2j1, 4933421O10Rik, Pnrc1, Il11ra1, Reck, 1700055D18Rik, Slc25a51, Tbc1d2, Anks6, Nr4a3, Stx17, Tmeff1, Smc2, Smc2os, Elp1, Abitram, D630039A03Rik, Ecpas, Ugcg, Haus6,
Mllt3, Gm12631, Klhl9, Gm26566, Mtap, Patj, Ror1, Cachd1, Ak4, Slc35d1, Lrrc42, Ift25, Shisal2a, Gm24045, Tal1, Faah, Nasp, ENSMUSG00000095676, ENSMUSG00000096280, Elovl1, Cited4, Nfyc, Cap1, Pou3f1, ENSMUSG00000098760,
Fhl3, Cdca8, Airim, Gja4, Nhsl3, Srsf4, ENSMUSG00000070717, Fgr, Wasf2, Nudc, Pdik1l, Grhl3, Pithd1, Otud3, Micos10, Padi2, Cplane2, Epha2, Kazn, 2510039O18Rik, Gm15969, Dffa, Cenps, H6pd, Phf13,
Dffb, Cep104, Wrap73, Rer1, Morn1, Ccnl2, Ube2j2, AW011738, Sema3d, A630072M18Rik, Gm43566, Kcnh2, Slc4a2, ENSMUSG00000104190, Smarcd3, Gm43776, Selenoi, ENSMUSG00000085099, Dpysl5, Tmem214, Mpv17, Krtcap3, Rbks, Babam2, Gm43851,
Htt, Afap1, Evc2, Zbtb49, Lyar, Gm43020, Dhx15, 9230114K14Rik, Smim20, Stim2, 5830416I19Rik, Gm43721, Gm3716, ENSMUSG00000093029, Klf3, Tlr6, Commd8, Txk, Scfd2, ENSMUSG00000107061, Polr2b, Noa1, Gm34648, Mrpl1, Cds1,
1700016H13Rik, Klhl8, ENSMUSG00000105826, ENSMUSG00000072769, Tmem271rt, Dgkq, ENSMUSG00000105735, ENSMUSG00000085713, Unc119b, Pop5, Vsig10, ENSMUSG00000072688, ENSMUSG00000098072, Med13l, Slc8b1, Ddx54, Rita1, Rpl6, Gm26205, Cux2, Ppp1cc, Anapc5, Ogfod2, ENSMUSG00000085433, Arl6ip4,
Mphosph9, Mtrfr, Sfswap, ENSMUSG00000104873, Kctd7, Gm42884, Tmem270, Alkbh4, Gm5050, Mepce, Pilrb1, Cnpy4, Taf6, Zfp68, Gm42815, Ap5z1, Radil, Fscn1, Rnf216, Ints15, Gm42501, Kdelr2, Gm20635, Eif2ak1, Aimp2,
ENSMUSG00000079109, Ocm, Ptcd1, Cpsf4, Cdk8, Mtif3, Katnal1, ENSMUSG00000107271, Gm20488, Bet1, 1700019G24Rik, Mios, Tmem168, Mdfic, Tspan12, Gm30270, Chchd3, Akr1b10, Cald1, Creb3l2, Luc7l2, Klrg2, Trbv23, Tpk1, Zfp786,
Zfp282, Zfp783, Zfp746, Hoxa11, ENSMUSG00000098717, Mindy4, Smarcad1, Ndnf, Rmnd5a, Chmp3, ENSMUSG00000107406, Mrpl35, Polr1a, Ptcd3, Usp39, ENSMUSG00000108264, Bola3, B230319C09Rik, Tex261, Zfp638, Rab11fip5, Anxa4, 2610306M01Rik, Aplf, E230015B07Rik,
Plxna1, Klf15, Iqsec1, Nr2c2, Mrps25, Kbtbd8, ENSMUSG00000085413, Gm44439, Setmar, Itpr1, Ogg1, Gm15492, Gm26982, Gm44154, Depp1, Fxyd4, Zfp248, Tmem121b, Pex26, Usp18, Iqsec3, Necap1, Pex5, Grcc10, Rnu7,
Atn1, Cdca3, Usp5, Cops7a, Zfp384, Tapbpl, Magohb, Gm44958, Dusp16, Crebl2, Hebp1, St8sia1, ENSMUSG00000087277, Gm44428, Bhlhe41, Itpr2, ENSMUSG00000085355, Cnot3, ENSMUSG00000085039, Rps9, Tmem86b, Sbk2, Gm45133, Zfp667, Zfp28,
Zfp324, C5ar2, Ccdc9, Prkd2, Psg16, Mill2, Ppm1n, Ttc9b, Rps16, ENSMUSG00000077711, Plekhg2, Fbxo27, Zfp84, Zfp27, Mir7668, Alkbh6, Tyrobp, Ccne1, Zfp788, Gm44818, Gm15545, Prmt1, Gm45713, Flt3l, Cd37,
Lin7b, ENSMUSG00000003271, Uevld, Gm45282, Htatip2, Cyfip1, Ube3a, Tjp1, Gm10974, Lrrk1, Lysmd4, 1700112J16Rik, A730056A06Rik, Mrps11, Mrpl46, Idh2, Unc45a, Furin, Gm44899, Zfp592, Tlnrd1, Cemip, Abhd17c, ENSMUSG00000097016, Tmem135,
Gm44995, Gm44861, Nars2, Emsy, Gm26705, Gdpd5, Arrb1, Mir3102, ENSMUSG00000110239, Sbf2, Psma1, Thumpd1, Gm45847, Gm45846, Il4ra, Nupr1, Sgf29, 2510046G10Rik, Ppp4c, Cdipt, Cdiptos, Cd2bp2, Sephs2, Prr14, Kat8,
Itgam, ENSMUSG00000108596, Gm4275, Nsmce4a, Plekha1, ENSMUSG00000086108, Uros, Bccip, Pgghg, Ptdss2, Rassf7, Dusp8, ENSMUSG00000109958, Krtap5-2, Cd81, R74862, Ppfia1, Ccnd1, Abhd13, Agpat5, Slc25a15, 1810012K16Rik, Ank1, Fgfr1, Hgsnat,
Nrg1, Ppp2cb, Cldn23, Tmem192, Gm45242, Gmip, Homer3, ENSMUSG00000087408, Crtc1, Ankle1, Dda1, Sin3b, F2rl3, Hmgxb4, Nr3c2, Gm45406, ENSMUSG00000094594, Gypa, Pkn1, Samd1, Il27ra, Gm50464, Gadd45gip1, ENSMUSG00000003812, Best2,
Dhps, Cnep1r1, Gm45640, Rpgrip1l, Fto, Kifc3, Ndrg4, Cbfb, Elmo3, Thap11, Esrp2, 1810019D21Rik, Cdh1, Cyb5b, Txnl4b, Dhx38, Hp, Fa2h, Kars1, Terf2ip, Maf, Zfp469, Cbfa2t3, Gm45743, Cpne7,
Tcf25, Ccsap, ENSMUSG00000110498, Zfp1006, Mmp27, Jrkl, Zfp317, Zfp560, ENSMUSG00000110910, Dnmt1, Icam4, Raver1, ENSMUSG00000086016, ENSMUSG00000111497, Keap1, Cdkn2d, Ccdc159, Tmem205, ENSMUSG00000111856, Herpud2, Gm29642, Acad8, Thyn1, St3gal4, Tmem218,
Robo3, Ubash3b, Mir100hg, Grik4, C2cd2l, Hyou1, ENSMUSG00000111088, Rps25, Trappc4, ENSMUSG00000060380, Ddx6, Phldb1, Atp5mg, ENSMUSG00000111082, Mir34b, Mir34c, Poglut3, Skic8, Fbxo22, Gm37842, Imp3, Scamp2, Cyp11a1, Loxl1, ENSMUSG00000052143,
Glce, Mir5133, 2300009A05Rik, Map2k1, Igdcc4, Herc1, Usp3, Ca12, ENSMUSG00000059237, Vps13c, Anxa2, Bnip2, Gm28731, Atosa, Plod2, B430319G15Rik, Trpc1, ENSMUSG00000056418, Pxylp1, Spsb4, Nphp3, Gm33054, Poc1a, Rpl29, Abhd14a,
Tex264, Nprl2, Cyb561d2, Ndufaf3, Dalrd3, Pfkfb4, Gm38004, Elp6, Ccdc12, Mlh1, Epm2aip1, Golga4, Gm45897, Itga9, Rpl14, 5830454E08Rik, Ulk4, ENSMUSG00000110863, Ss18l2, Higd1a, ENSMUSG00000111079, Snrk, Lztfl1, Ccr1, ENSMUSG00000110834,
Cask, Dock11, Slc25a5, Nkap, Ndufa1, Rnf113a1, Zbtb33, Zdhhc9, Ids, Rpl10, Mir7091, Lage3, ENSMUSG00000015290, Vbp1, ENSMUSG00000088278, Tab3, Pdk3, Zc4h2, Yipf6, Rlim, Pbdc1, Apool, Pcdh19, Rpl36a, Fgd1,
Eif1ax, Pcmtd1, Gm38372, ENSMUSG00000097797, Fam135a, Gm37580, ENSMUSG00000102202, Fhl2, Poglut2, Gls, Hecw2, Mars2, Ppil3, Nif3l1, Ndufb3, Hycc2, Stradb, Trak2, Als2, Cdk15, Eef1b2, Ndufs1, Mettl21a, Gm28982, Plekhm3,
Gm28818, Arpc2, Tuba4a, Chpf, Tmem198, Serpine2, Irs1, Gm47955, ENSMUSG00000104423, Trip12, Fbxo36, Nmur1, Chrnd, Gbx2, LOC102637806, Gm38277, Cops8, Erfe, Per2, Gpc1, Ppp1r7, Bok, Rab3gap1, Lct, Srgap2,
Fam72a, Optc, Timm17a, ENSMUSG00000103594, Gpr25, Ptprc, Zbtb41, Aspm, Dhx9, Cop1, Ccdc181, Creg1, Aldh9a1, Hsd17b7, 3110045C21Rik, Adamts4, Ufc1, Cd48, ENSMUSG00000103083, Ncstn, Copa, Ifi211, Exo1, Gm26801, Gm31728,
Parp1, Ephx1, Enah, Trp53bp2, ENSMUSG00000073482, Capn2, Ptpn14, D730003I15Rik, Pacc1, Sertad4, Plekhg1, Ccdc170, Fbxo5, ENSMUSG00000112494, Hivep2, Gm37299, Abracl, Reps1, Hebp2, Arfgef3, Gm32926, Pde7b, Myb, H60b, ENSMUSG00000112397,
ENSMUSG00000111970, Dse, Slc60a2b, ENSMUSG00000097890, Amd1, Fig4, Ak9, Armc2, 1700016J18Rik, Afg1l, Sec63, Cd24a, Gopc, Gm47580, Smpdl3a, Dnajb12, Macroh2a2, Nrbf2, Gm49454, Gstt2, Pfkl, Tektl1, Wdr18, Midn, Mex3d,
Dapk3, Tbxa2r, Celf5, AU041133, Chst11, Appl2, Ckap4, Mterf2, Ascl4, Gnptab, Actr6, Gm47591, Slc25a3, ENSMUSG00000087798, Ube2n, Nudt4, Tmtc2, Gm15663, Thap2, Zfc3h1, Cct2, Frs2, Lyz2, Gm4065, Gm47009,
Lemd3, Rassf3, ENSMUSG00000112417, Tspan31, A730063M14Rik, Mbd6, ENSMUSG00000092593, Shmt2, Lrp1, Baz2a, Rbms2, Rpl41, Pa2g4, Erbb3, Pym1, Ormdl2, Sarnp, Tespa1, Patz1, Tcn2, Tbc1d10a, Gm11992, Sun3, Ikzf1, Fbxo48,
Gm12022, ENSMUSG00000092626, Chac2, Ranbp17, Pank3, ENSMUSG00000045877, Irgm1, Cnot6, Maml1, N4bp3, D930048N14Rik, Trappc2b, ENSMUSG00000086395, Il13, Larp1, Zkscan17, 4933439C10Rik, Nt5m, Top3a, Smcr8, Gm10428, ENSMUSG00000086677, Borcs6, ENSMUSG00000072809, Chd3,
Sat2, Nlgn2, Tmem256, Gps2, Ybx2, Slc25a11, Rnf167, Kif1c, Inca1, Scimp, Camkk1, 4732414G09Rik, P2rx5, Ccdc92b, ENSMUSG00000093164, Tsr1, Liat1, Tlcd3a, Glod4, Mrm3, Abhd15, Eral1, Nos2, Evi2b, AA465934,
Pex12, Mir5110, Med13, ENSMUSG00000088184, Rnf43, Srsf1, Gm11508, Mrps23, Tmem100, Spag9, ENSMUSG00000089404, Itga3, Snf8, Srcin1, B230217C12Rik, ENSMUSG00000082715, Plxdc1, P3h4, Klhl10, Ghdc, Stat5a, Ramp2, ENSMUSG00000064702, ENSMUSG00000065944, Etv4,
Mpp2, Itga2b, Fzd2, C1ql1, Nmt1, Rprml, ENSMUSG00000082706, Itgb3, Mrc2, Tanc2, Dcaf7, Map3k3, Ddx42, Ccdc47, Tcam1, Snord104, Gm22711, ENSMUSG00000105884, Gna13, ENSMUSG00000087393, Sox9, Kif19a, Mif4gd, Smim5, Prpsap1,
Tmc6, Nptx1, Cep131, Gm11770, Arhgdia, ENSMUSG00000102881, Notum, Foxk2, Adcy3, Pfn4, Fam228b, Hs1bp3, 1700030C10Rik, Gm21989, ENSMUSG00000116627, Iah1, Grhl1, Mboat2, 2900060N12Rik, Tmem18, Ccdc71l, Ahr, Gm48236, Etv1, Lsmem1,
Scfd1, Sptssa, Srp54c, Gm2446, Gm22973, Lrr1, Nemf, Sos2, Timm9, 2700049A03Rik, Six1, Rhoj, AI463170, Churc1, Atp6v1d, Eif2s1, Pigh, ENSMUSG00000097729, Gm26796, Smoc1, Cox16, Map3k9, ENSMUSG00000113303, Pcnx1, Rbm25,
Ltbp2, Vash1, Gstz1, Pomt2, Sptlc2, Tshr, Spata7, Tdp1, Asb2, Ppp4r4, Serpina3g, Dicer1, Cyp46a1, Evl, Begain, ENSMUSG00000113361, Gm26912, Gm266, Kif26a, Zbtb42, ENSMUSG00000102313, ENSMUSG00000102332, Ighv1-64, ENSMUSG00000096074, Ighv1-84,
ENSMUSG00000093765, Tasor2, Actn2, Epdr1, H4c11, H4c12, H2bc11, H2ac11, ENSMUSG00000105433, ENSMUSG00000106595, H2ac4, ENSMUSG00000106203, H3c1, Nqo2, 4930447K03Rik, Gm47076, ENSMUSG00000113170, F13a1, Gm47730, ENSMUSG00000114732, Dtnbp1, ENSMUSG00000089131, Id4, Iars1, Gm47977,
ENSMUSG00000092648, Gm26651, Gm48623, Unc5a, Nsd1, Slc34a1, Gkap1, Ctla2a, Gm49391, Zfp708, Zfp729b, Zfp85, Ube2ql1, Sdha, Ccdc127, Lrrc14b, Rhobtb3, Arsk, Skic3, Adgrv1, Cmya5, Tent2, Gm5086, Smn1, Ccdc125,
Cdk7, Nln, Sgtb, Rgs7bp, Dimt1, Slc38a9, Itga2, Parp8, Tcstv4, Abhd6, Rpp14, ENSMUSG00000089785, Ptprg, Gm11100, Psmd6, Gm48857, Gm48860, ENSMUSG00000114586, Sec24c, Dusp13b, Comtd1, Gm32307, Anxa11, Arhgef3, Chdh,
Hacl1, Btd, Gm49387, ENSMUSG00000115120, 3425401B19Rik, Gm28651, Ccser2, Txndc16, Gpr137c, Cdkn3, ENSMUSG00000115410, Fbxo34, Gm49004, Ap5m1, Exoc5, Zfp219, Gm49086, Mmp14, ENSMUSG00000115270, Psmb5, Cdh24, Gm17606, ENSMUSG00000040840, Bcl2l2, Gm20521,
Slc22a17, Dhrs1, Nop9, Ltb4r1, Gzme, Zmym2, ENSMUSG00000090881, Arl11, Rnaseh2b, ENSMUSG00000087652, Hmbox1, Ints9, ENSMUSG00000114697, Fndc3a, Gpalpp1, Nufip1, Naa16, Dach1, Fbxl3, Mbnl2, Farp1, Dock9, Ubac2, ENSMUSG00000102112, ENSMUSG00000115652,
Tmtc4, Ank, Marchf6, Osr2, Cthrc1, ENSMUSG00000097232, Rspo2, Eif3e, Tnfrsf11b, Gm15943, Fbxo32, ENSMUSG00000116498, Sack1h, Scrt1, Card10, H1f0, Gm49544, Polr2f, 1700088E04Rik, Ddx17, Gm16575, Apobec3, ENSMUSG00000116125, Sgsm3, 8430426J06Rik,
ENSMUSG00000103520, Gm17597, Pmm1, Shisa8, Cenpm, Gm29019, Nfam1, Rrp7a, Ppara, Gramd4, Cimap1b, Cpne8, Yaf2, Arid2, Rpap3, Hdac7, Asb8, Cers5, Tmt1a, Slc11a2, Gm5475, Pou6f1, Gm49492, Acvr1b, Mir1941,
Eif4b, Sp1, Pde1b, Zfp174, Crebbp, Pam16, Hmox2, Nubp1, ENSMUSG00000087384, ENSMUSG00000076258, Mrtfb, Abcc1, Ube2v2, Spidr, Ube2l3, Dgcr2, Gm20518, Zdhhc8, Ranbp1, Trmt2a, ENSMUSG00000087556, Tbx1, B3gnt5, Alg3, Eef1akmt4,
Eef1ece2, Gm22741, ENSMUSG00000116922, Vps8, Rtp4, Dlg1, Tnk2, Rubcn, Muc13, Slc49a4, Kpna1, ENSMUSG00000086324, Cox17, ENSMUSG00000095464, Naa50, Sidt1, Cfap44, Mir3081, Boc, Cblb, Alcam, Tfg, Vgll3, Nrip1, Cxadr,
Epcip, Ets2, Slc22a3, Igf2r, Mas1, Afdn, 6330415G19Rik, Pdpk1, Nme3, Arhgdig, Gm49874, Tead3, Fgd2, ENSMUSG00000117575, Cmtr1, Gm50455, Gm50107, Wiz, ENSMUSG00000084600, Zfp763, Zfp414, B3galt4, Rps18, Vps52, ENSMUSG00000092512,
AA388235, H2-K1, Slc39a7, Rxrb, Gm20427, H2-DMb2, Tap1, Psmb9, Btnl1, Prrt1, Dxo, Whr1, C2, Ehmt2, Neu1, Lsm2, ENSMUSG00000073415, Msh5, Cchcr1, Tcf19, H2-T22, Gm6034, Rnf39, Polr1has, Polr1h,
9130008F23Rik, Nfkbie, Tjap1, Taf8, Frs3, Gm21981, Mdfi, Rftn1, Ticam1, Dus3l, Khsrp, Tmem232, Ptprm, Slc30a6, Heatr5b, Gpatch11, Thumpd2, Ppm1b, 1110020A21Rik, Six3, Gm28528, Six2, Gm50011, Gm30794, Fbxo11,
Ston1, Mkx, ENSMUSG00000117356, Gm18763, Gm50079, Usp14, Greb1l, Riok3, Gm50063, E430002N23Rik, Garem1, Sap130, Iws1, Reep5, Reep2, Hbegf, Ankhd1, Pcdhb1, Spry4, ENSMUSG00000118257, ENSMUSG00000099488, ENSMUSG00000085289, Cdo1, Sema6a, Dtwd2,
Gm16283, Srfbp1, Prdm6, Gm50361, Synpo, Pdgfrb, Mir145a, Malt1, Zfp532, Lman1, Gnal, Cidea, Psmg2, Cep76, Cep192, 4930549G23Rik, Elac1, Ctif, Ark2c, Cd226, Cpt1a, Lrp5, Coro1b, ENSMUSG00000093346, Rhod,
Ctsf, Bbs1, Cfl1, Rnaseh2c, Kcnk7, ENSMUSG00000098974, Dpf2, Gm42067, Nrxn2, Dnajc4, Gm54798, Otub1, Rcor2, Mir6991, Lrrn4cl, Rom1, Fads3, Syt7, Pepf, Cd5, Prpf19, Stx3, Mamdc2, Zng1, Smarca2,
ENSMUSG00000117964, ENSMUSG00000058816, Papss2, Pten, Ch25h, Ankrd1, Fgfbp3, A330032B11Rik, Hells, Aldh18a1, Ccnj, Zfp518a, Mir8092, Gm46644, Slc25a28, BC037704, Pitx3, Sufu, Trim8, Calhm2, Gm50281, Cfap58, ENSMUSG00000097636, Pdcd4, Gpam,
ENSMUSG00000118099, Zdhhc6, Vti1a, Habp2, Gfra1, Pdzd8, Emx2, Rab11fip2, ENSMUSG00000091378, Nmt2, Il15ra, Stam, Stamos, Cacnb2, ENSMUSG00000075525, Mir7655, 4921504E06Rik, Gpr158, Abi1, Spopl, Nsmf, ENSMUSG00000092845, Nelfb, Camsap1, Gpsm1,
AA645442, Gm13547, Odf2, Gle1, Endog, Phyhd1, ENSMUSG00000075416, Pomt1, ENSMUSG00000086216, Niban2, Gm13523, Gm13448, Lypd6b, 1700057H21Rik, Nmi, Acvr1c, Ly75, ENSMUSG00000088340, Psmd14, Galnt3, Gm28638, Bbs5, Ubr3, Gm13633, Metap1d,
ENSMUSG00000085439, Ola1, Chrna1os, ENSMUSG00000085015, Ypel4, Serping1, Ptprj, ENSMUSG00000075036, Phf21a, Accs, Mir129-2, Mir129b, ENSMUSG00000085110, Lmo2, Gm13973, D330050G23Rik, Tmem87a, Ganc, Tubgcp4, Zscan29, Pdia3, Catsper2, Sord, Duoxa1, ENSMUSG00000081219,
Ckap2l, Gm14023, Snord110, Idh3b, Ddrgk1, Dnaaf9, Lamr1-ps1, AU019990, Mcm8, Trmt6, Btbd3, Ndufaf5, Esf1, Snx5, Mgme1, Slc24a3, Thbd, Nxt1, Acss1, E130215H24Rik, Slc52a3, 6820408C15Rik, Id1, Pofut1, Plagl2,
Efcab8, 1700003F12Rik, Rab5if, 5430405H02Rik, Mtcl2, Src, Ctnnbl1, Gm14221, Plcg1, Hnf4aos, Ywhab, Tomm34, Snx21, Pcif1, Gm11476, Zfp217, Gm20490, Zbp1, Pmepa1, Stx16, Gnasas1, ENSMUSG00000098342, ENSMUSG00000098535, Psma7, Ss18l1,
Slc17a9, Uckl1os, Zfp704, Rbis, Cp, Skil, Zmat3, Acad9, Bltp1, Jade1, D3Ertd751e, Sclt1, ENSMUSG00000102715, ENSMUSG00000103012, Ndufc1, Naa15, Gm30074, Gm37170, Lhfpl6, Gm42901, Gm42899, Nbea, Mme, Gmps, Mlf1,
Ppm1l, B3galnt1, Gucy1a1, Gm26343, Bcan, Glmp, Ube2q1, 4632404H12Rik, Npr1, S100a13, S100a1, S100a2, S100a10, Tdrkh, ENSMUSG00000097515, Gm42463, Sema6c, Prune1, Tars2, Sf3b4, ENSMUSG00000097204, Gm20628, Fcgr1, ENSMUSG00000095701, ENSMUSG00000064796,
Terc, Zfp697, Man1a2, Dennd2c, ENSMUSG00000104973, Gm29560, Gm24223, Tafa3, Wnt2b, Rap1a, Wdr77, Gm42890, Dram2, Cept1, Ahcyl1, Gstm5, 4933431E20Rik, ENSMUSG00000106455, Gm43005, Fam241a, ENSMUSG00000106437, Pitx2, Pla2g12a, Ints12, Gstcd,
Gbp7, 4930519L02Rik, Gm43445, Syde2, Mcoln2, Rpf1, Ttll7, Usp33, Cryz, Tyw3, Lrriq3, Fpgt, Zranb2, ENSMUSG00000105834, Fam110b, Sdcbp, ENSMUSG00000106355, ENSMUSG00000080663, Atp6v0d2, Tstd3, Coq3, Pou3f2, ENSMUSG00000046219, Gm11906, Pm20d2,
Smu1, Aqp3, Glipr2, Ccin, Aldh1b1, Rnf20, Slc44a1, Susd1, Alad, Col27a1, Cntln, ENSMUSG00000054351, Ift74, Nfia, Pgm1, Dynlt5, Gm12730, Usp24, Zfyve9, Bend5, Stil, Tmem275, ENSMUSG00000028700, Prdx1, Plk3,
ENSMUSG00000094405, Ybx1, Ppih, Ppie, Hpcal4, Pabpc4, Bmp8a, Maneal, Thrap3, Azin2, Ak2, Lck, Gm12992, Snora73a, Snhg3, ENSMUSG00000081647, Ahdc1, Mtfr1l, Srsf10, ENSMUSG00000059291, C1qc, Ddost, Tmco4, Gm16287, Arhgef10l,
Necap2, Zbtb17, Gm13059, Zfp268, Miip, Fv1, Pex14, Clstn1, Spsb1, Gm13067, Tnfrsf25, ENSMUSG00000098385, Hes5, Gm20421, Fndc10, Atad3a, Atad3aos, Dvl1, Mterf1a, Fzd1, Cfap69, Abcb1a, Abcb1b, Gm5106, Dmtf1,
Magi2, 4921504A21Rik, Gsap, Asic3, Fastk, Abcf2, Dnajb6, ENSMUSG00000053121, Khk, Cad, AI839979, Gm43809, Prr14l, Nkx1-1, Sorcs2, Grpel1, 2210406O10Rik, Bloc1s4, Gm43701, Clnk, Hs3st1, ENSMUSG00000107193, Gm42555, ENSMUSG00000029089, Gm43685,
Pgcka1, ENSMUSG00000106978, Slc30a9, Usp46, Gm42803, Clock, Gm7467, Cracd, ENSMUSG00000103529, Rest, Adamts3, Gm43086, Cdkl2, G3bp2, Naaa, Ccni, Gm24623, Gm33370, Antxr2, ENSMUSG00000045238, Hnrnpdl, Hpse, Abraxas1, Gm43514, Gbp4,
ENSMUSG00000099061, Gm29464, Ephx4, Gm42902, Ttc28, Gm42778, Gm17122, Trpv4, Sppl3, Sirt4, Pxn, Gcn1, Hectd4, Acad12, Atxn2, Tmem132b, Ncf1, Eif4h, ENSMUSG00000072573, Mlxipl, ENSMUSG00000106913, Rasa4, Vgf, Ephb4, Gm36266,
Pilrb2, Zfp157, A430033K04Rik, Chst12, Ccz1, Bhlha15, Zkscan14, Flt1, ENSMUSG00000087647, Hmgb1, Fry, Brca2, Gng11, Casd1, Pdk4, ENSMUSG00000104796, Hipk2, Dennd2a, Mrps33, Trbv12-2, Trbv20, Zfp212, Zfp777, ENSMUSG00000092928, Hoxa1,
Hotairm1, ENSMUSG00000098537, Hoxa10, ENSMUSG00000098435, ENSMUSG00000098683, ENSMUSG00000098969, Gm16499, Herc6, Pyurf, Ccser1, ENSMUSG00000097924, E230016M11Rik, Gadd45a, ENSMUSG00000104819, Eif2ak3, Rpl34-ps1, St3gal5, Mat2a, Particl, Capg, Retsat, Elmod3, Mrpl19, Aup1, Htra2,
Rtkn, Nagk, ENSMUSG00000101655, Snrnp27, Gm43904, Rab7, ENSMUSG00000108010, Gata2, Slc41a3, Slc6a6, ENSMUSG00000108574, Gm20696, Eif4e3, Gm44116, Ppp4r2, Arl8b, Camk1, Il17re, Syn2, ENSMUSG00000097486, ENSMUSG00000092625, Rasgef1a, Dcp1b, Clstn3, Phb2,
Emg1, Gnb3, Gm42738, Tead4, Klrd1, Klra5, Klra1, ENSMUSG00000105415, Strap, Kcnj8, Bcat1, Rassf8, ENSMUSG00000085658, Tm7sf3, Rep15, Klhl42, Dennd5b, U2af2, Rnf225, Nop53, ENSMUSG00000093249, Gm45508, Tmem160, Slc1a5, Gng8,
Gm44561, Sympk, Dmpk, Rtn2, Fosb, Gm44659, Gm16184, Tescl, Map3k10, Zfp850, Zfp36, Gm44702, Zfp420, Zfp14, Gm26920, Zfp566, Cox7a1, 1700020L13Rik, Wdr62, Aplp1, Hpn, Gramd1a, Uba2, Kctd15, Chst8,
ENSMUSG00000093153, Gm35611, Ankrd27, Zfp819, Napsa, Akt1s1, ENSMUSG00000109111, Bax, Grwd1, ENSMUSG00000110020, Spty2d1, Gm32031, Tars3, Selenos, Gm45081, Gm44752, Adamts17, ENSMUSG00000109329, Gm21057, Vps33b, Crtc3, Ap3b2, Gm45845, Gm45014, A530021J07Rik,
ENSMUSG00000085080, Prss23, Ccdc89, Ccdc90b, Tsku, Thap12, ENSMUSG00000086477, Rps3, Snord15a, ENSMUSG00000097974, Gm34821, P4ha3, P2ry2, Rrm1, Trim30c, Lmo1, Tead1, ENSMUSG00000085945, Pde3b, Scnn1g, Gm25579, Mapk3, Aldoa, Pagr1a, Pagr1b,
Zfp747l1, Srcap, 1700008J07Rik, Setd1a, Zfp668, Sec23ip, Gm44672, Wdr11, Dock1, Mgmt, Pwwp2b, Or13a19, Ifitm3, B4galnt4, Mob2, Ctsd, Tnfrsf26, E230032D23Rik, Cul4a, Pcid2, 2610005L07Rik, Vps36, Thsd1, Kat6a, Htra4,
Tacc1, Gsr, ENSMUSG00000081316, Tusc3, Cyp4v3, Ccdc110, Hand2os1, Sh3rf1, Ddx60, Gm45418, Atp13a1, Pbx4, ENSMUSG00000079033, Mir7240, Ano8, Zfp961, Large1, Arhgap10, ENSMUSG00000097882, Slc10a7, Rbmxl1, Gm30329, Usp38, Clgn, Mir27a,
Mir24-2, Mir23a, Gm26532, Mir3074-2, Fbxw9, A230103J11Rik, Zfp423, ENSMUSG00000055968, Nlrc5, Katnb1, Slc38a7, Cklf, Cmtm4, Exoc3l, Ctcf, Slc12a4, Slc7a6, Utp4, Chtf8, Derpc, Phlpp2, Gm17344, Exosc6, Cmc2, Cenpn,
Cmip, Crispld2, A330074K22Rik, Slc7a5, ENSMUSG00000074052, Trappc2l, Galns, Acsf3, Gm39271, Mc1r, 2310022B05Rik, Gm26759, ENSMUSG00000075864, Dcun1d5, Cfap300, Cep126, Amotl1, Chordc1, Cdc37, Dnm2, Zfp653, Gm16845, Gm49318, Elof1, Gm47772,
ENSMUSG00000111673, 4930581F22Rik, Tirap, Chek1, Ei24, Pknox2, Nrgn, Clmp, Arhgef12, Tmem25, Gm48702, Mpzl2, Pafah1b2, Gm47197, Nxpe4, Sdhd, Timm8b, Arhgap20, Dmxl2, Snx33, ENSMUSG00000110930, Rpp25, Insyn1, Uaca, Gm48855,
Rab11a, Pif1, Oaz2, Rab8b, Prtg, Gm27186, Myo5a, Mapk6, 4933433G15Rik, Tmod3, Tmod2, Lysmd2, ENSMUSG00000065037, C920006O11Rik, LOC118567730, Ddx43, ENSMUSG00000090724, Hmgn3, Gm29054, Ube3d, Cep162, 4930524O08Rik, Pls1, Rasa2, Slc25a36,
Rbp2, Dzip1l, Stag1, Pccb, Cdv3, ENSMUSG00000085168, Dnajc13, Acy1, Gpr62, Gmppb, 4930447F24Rik, Dag1, Usp19, Prkar2a, Plxnb1, Cdc25a, Cspg5, Gm43127, Cripto, ENSMUSG00000098161, Dlec1, Acaa1a, Exog, 4930516B21Rik, Mobp,
Myrip, Ccr9, Ppp2r3d, Syp, Prickle3, Rbm3, Rbm3os, Gpr34, ENSMUSG00000093217, Jade3, Cdk16, Araf, Elk1, Pgrmc1, Xiap, Rap2c, AW822252, Arhgef6, L1cam, Ophn1, Eda, Gdpd2, Hdac8, Armcx2, Tceal1,
Morf4l2, Sms, Phka2, Piga, Tcea1, Rrs1, Sulf1, Slco5a1, Rpl7, Kcnq5, Unc50, Coa5, ENSMUSG00000089767, 1700066B17Rik, Il1rl1, Slc9a2, ENSMUSG00000100701, Gulp1, Wdr75, Dnah7b, Dnah7c, Gtf3c3, Ankrd44, ENSMUSG00000087022, Gm28411,
Ica1l, Icos, ENSMUSG00000098850, ENSMUSG00000099707, Slc11a1, Prkag3, Zfand2b, Farsb, Fam124b, Gm28942, ENSMUSG00000113925, Gm47959, Krtap28-13, Cab39, Itm2c, ENSMUSG00000087538, Dnajb3, Gm29538, Gm38312, Scly, ENSMUSG00000100253, Asb1, Kif1a, Mterf4, Gm28535,
Steap3, Insig2, Gm37174, Ikbke, Slc60a1, Klhdc8a, Pik3c2b, Lax1, Kdm5b, ENSMUSG00000097988, Ptpn7, Gpr37l1, Lmod1, Gm37552, Gm4258, ENSMUSG00000103152, Npl, Rgsl1, Lhx4, Qsox1, Tdrd5, ENSMUSG00000103705, Zbtb37, Gas5, Gm26224,
Scyl3, Xcl1, Gm18407, Cd247, Gm37469, Tada1, Pbx1, Olfml2b, Pcp4l1, Cd84, Pea15a, Grem2, Sccpdh, ENSMUSG00000055676, Itpkb, Acbd3, Pycr2, Susd4, Lyplal1, Gm26169, Gm37168, Lpgat1, 1700034H15Rik, Mir3473c, Syt14,
Traf3ip3, Gm37942, Ppp1r14c, B430219N15Rik, Sash1, Plagl1, ENSMUSG00000098635, Cited2, Gm20655, Heca, ENSMUSG00000110737, Gm48483, Il20ra, Map3k5, Raet1e, Ptprk, Themis, Hdac2, Slc60a2a, Rpf2, ENSMUSG00000086434, Prdm1, Hace1, Grik2, Gm48123,
ENSMUSG00000112212, Lilrb4a, Gm20597, Rufy2, Tmem26, Fam13c, ENSMUSG00000037747, Ipmk, Ddt, Gstt3, Gm20441, Gstt1, Mif, Prmt2, Pofut2, Gm10941, ENSMUSG00000055704, Mier2, Spmap2, Tpgs1, Palm, Cnn2, Gpx4, Atp5f1d, Tektip1,
Gm16105, Gm47697, Uqcc6, Hcfc2, Nfyb, Fhl4, Tmem263, Abtb3, Dram1, Chpt1, Scyl2, 1500026H17Rik, Amdhd1, Ccdc38, Ntn4, Fgd6, Vezt, Gm49628, Gm16155, Tmcc3, ENSMUSG00000112289, ENSMUSG00000055108, Dusp6, Ccdc59, Mettl25,
Nav3, Gm28592, ENSMUSG00000112430, ENSMUSG00000112458, Mir763, Wif1, Gm48435, Rxylt1, Gm47862, Lrig3, Dtx3, Dctn2, Myo1a, Atp5f1b, ENSMUSG00000111947, Smarcc2, Mir8105, Zc3h10, Rps26, Cdk2, Bloc1s1, Gm18755, Smtn, Osm, Ap1b1,
Rasl10a, Hus1, Gm8098, Slu7, Mgat4b, Mir6919, Mir3061, 9530068E07Rik, Gm2a, Slc36a1, G3bp1, Cnot8, Or5af1, Gm12258, Drg2, Akap10, Cenpv, Tvp23b, Hs3st3b1, Arhgap44, Map2k4, Zkscan6, Snord118, Tnfsf13os, Polr2a,
Zbtb4, Slc2a4, Rabep1, Pimreg, Tax1bp3, Emc6, Cluh, Serpinf1, Gm12336, Timm22, Aldoc, Poldip2, Vma12, Nf1, ENSMUSG00000084969, Cdk5r1, C030013C21Rik, Mmp28, Taf15, Usp32, Ppm1d, Tubd1, Rps6kb1, ENSMUSG00000096205, Septin4,
Trim25, Cox11, Stxbp4, Luc7l3, Spata20, Slc35b1, Gm29477, ENSMUSG00000099107, ENSMUSG00000099133, ENSMUSG00000078706, Hoxb6, Cdk5rap3, D030028A08Rik, Gm11573, Pcgf2, Fbxo47, Fbxl20, Thra, Cdc6, Ccr7, Cavin1, Coasy, ENSMUSG00000065251, 4930417O22Rik, Hdac5,
Mir8101, Grn, Eftud2, Dnaaf19, Efcab3, Ace, ENSMUSG00000085245, Pitpnc1, Cacng4, ENSMUSG00000087184, Rgs9, Abca8b, 1700092K14Rik, ENSMUSG00000085844, Fads6, Hid1, Slc16a5, ENSMUSG00000085651, Myo15b, Evpl, Ube2o, Mxra7, 6030468B19Rik, Afmid, Tk1,
C1qtnf1, Cbx8, Endov, A930037H05Rik, Tepsin, ENSMUSG00000118499, Ncoa1, Mfsd2b, Ubxn2a, 5033421B08Rik, Osr1, Smc6, Gen1, Mir6387, E2f6, Rsad2, Gm29541, Slc26a4, F730043M19Rik, Hdac9, Crppa, ENSMUSG00000091007, Scin, Dtd2, Egln3,
Baz1a, Fkbp3, Fancm, Gm47870, Mis18bp1, ENSMUSG00000099250, ENSMUSG00000105145, ENSMUSG00000105398, Frmd6, ENSMUSG00000113900, Pcnx4, Hif1a, ENSMUSG00000066457, Rab15, Gphn, Gm48226, Gm47766, Actn1, Dnal1, ENSMUSG00000113776, Eif2b2, Mlh3, Zc2hc1c, Jdp2, Gm47863,
Angel1, Cep128, Kcnk10, Zc3h14, Gm48381, Gm36756, Tc2n, Fbln5, Gm20702, Trip11, ENSMUSG00000093579, Chga, Atg2b, Gskip, Bcl11b, Hhipl1, Wdr20, Exoc3l4, Klc1, Zfyve21, Xrcc3, 5033406O09Rik, Pld4, Jag2, Tex22,
Ighj1, Ighd4-1, Ighv9-2, Ighv9-4, ENSMUSG00000102502, Ighv1-42, ENSMUSG00000095204, ENSMUSG00000102765, Gm37511, Ighv1-67, ENSMUSG00000106599, Ptprn2, Pitrm1, Wdr37, Gm48374, Chrm3, Mtr, Lyst, B3galnt2, Gm18856, Gli3, ENSMUSG00000105715, Elmo1, H4c17, ENSMUSG00000105256,
Pom121l2, H3c8, H3c3, H3c2, E2f3, Gm47348, Gm47061, Tmem14c, Smim13, Tmem170b, ENSMUSG00000100071, Gmpr, Rnf144b, Syk, Auh, Gm16578, 4833439L19Rik, Uimc1, Fam193b, Slc71a2, Zfp456, Gm28041, Zfp58, Zfp748, 9430065F17Rik,
Tert, Nkd2, Tppp, Gm15912, Nr2f1, ENSMUSG00000050334, Vcan, Zcchc9, Mtx3, Homer1, Aggf1, Gm48609, Hexb, ENSMUSG00000092116, Mccc2, Ocln, Adamts6, Rnf180, ENSMUSG00000042590, Plk2, ENSMUSG00000088814, A430090L17Rik, Fst, Gm47040, Gm18945,
Tmem267, 3110070M22Rik, Gm48163, Gm7084, Nid2, Gm48283, Gm48395, Plau, ENSMUSG00000114288, Il17rb, Prkcd, Nek4, Eaf1, Mettl6, Timm23, Parg, Gm17110, Gm49024, Psmc6, Gm49134, Mapk1ip1l, ENSMUSG00000114977, Klhl33, Rnase6, Gm49258,
Trav13d-4, Trav16n, Trav13n-4, ENSMUSG00000096030, Rem2, Ajuba, 4931414P19Rik, Zfhx2, Ipo4, Ripk3, Nfatc4, Il17d, Rcbtb1, Dleu2, Neil2, Gata4, Gm49417, Lgi3, Hr, Sucla2, Esd, 1700108F19Rik, Pcdh17, Uchl3, ENSMUSG00000053821,
Gm34589, ENSMUSG00000114980, Slain1, ENSMUSG00000093192, Ndfip2, Hs6st3, Rap2a, Gm9395, Ptger4, Fyb1, Nadk2, Dnajc21, Brix1, Rad1, Gm10389, Npr3, Drosha, 6030458C11Rik, Gm38341, Basp1, Otulin, Trio, Matn2, Ywhaz, Gm16137,
2310043O21Rik, Rims2, Samd12, Taf2, 9130401M01Rik, Klhl38, ENSMUSG00000097493, Lratd2, Adcy8, Phf20l1, ENSMUSG00000100880, Gm9568, Hgh1, Scx, Fbxl6, Slc52a2, Tonsl, Zfp251, Apol7e, Foxred2, Gm10863, Kdelr3, Gtpbp1, Cbx7, Mgat3
